Organism: Mus musculus
Source: miEAA, miRTarBase mature

microRNAs (2):
- mmu-miR-181a-5p
- mmu-miR-34b-5p

microRNA set: AI597479
